hereditary spastic paraplegia 90A
Xenopus tropicalis, Alliance of Genome Resources disease annotations

A hereditary spastic paraplegia characterized by motor impairment and progressive lower limb spasticity that has material basis in heterozygous mutation in the SPTSSA gene on chromosome 14q13.1.

Identifier: DOID:0070459
Synonyms: autosomal dominant spastic paraplegia 90A; SPG90A
Parent terms: is a autosomal dominant disease; is a hereditary spastic paraplegia
Evidence codes: IEA electronic annotation

Associated genes (1):
- sptssa (serine palmitoyltransferase small subunit A): implicated via orthology, IEA based on SPTSSA (Hsa)
